Gene set: SK-CO-1
Species: Homo sapiens
Database: Harmonizome dataset COSMIC Cell Line Gene CNV Profiles
Description: disease: colorectal adenocarcinoma (colon primary) (Cell Line Ontology, CLO_0009035)
Set type: cell line
Association: gene-cell line associations by copy number variation of gene across cell lines
Measurement: copy number variation by microarray

High copy number (99):
GCNT1 PRUNE2 RPSAP9 RFK PCA3 PCSK5 FOXB2 SNRPD3 VPS13A-AS1 ZBTB7C SMAD2 VPS13A LOC349160 LUZP6 MIR490 CHRM2 LOC100128164 GPR160 PRKCI SEC62 SKIL PHC3 SAMD7 LRRC34 LRRIQ4
LRRC31 TERC ACTRT3 MYNN MIR3148 KIF13B DUSP4 LOC391322 GSTT1 GSTTP2 SMAD7 LEPROTL1 CTIF MIR548O2 DCTN6 MIR4743 LINC00589 MBOAT4 MIR4744 RBPMS GUCD1 DYM SPECC1L UPB1 ADORA2A
BCRP3 GGT1 ADORA2A-AS1 POM121L9P POM121L10P GSTT4 MIR650 SMARCB1 ZNF70 C22orf15 GUSBP11 RGL4 VPREB3 CHCHD10 MMP11 GGT5 MIF CES5AP1 LOC388882 DERL3 GSTT2 CABIN1 DDT IGLL1 DDTL
SLC2A11 ZDHHC8BP SUSD2 TOP1P2 PIWIL3 SGSM1 KIAA1671 LHFPL7 LOC100128531 IGLL5 GNAZ FBXW4P1 RSPH14 RAB36 BCR OR4M1 OR4Q3 OR4K5 OR4K1 OR4K2 OR4N2 EGFEM1P MECOM LINC00226

Low copy number (5):
- SIL1 (SIL1 nucleotide exchange factor)
- APOBEC3A_B (APOBEC3A and APOBEC3B deletion hybrid)
- APOBEC3B (apolipoprotein B mRNA editing enzyme catalytic subunit 3B)
- CTNNA1 (catenin alpha 1)
- DEFA10P (defensin alpha 10, pseudogene)
